Organism: Caenorhabditis elegans
Source: WormEnrichr library Coexpression Predicted GO Molecular Function 2018
Set type: genes predicted for the term from their co-expression with genes already linked to it

Genes (68):
ags-3, alg-2, arf-1, asd-1, ash-2, atf-6, C56E6.2, cdc-14, cdc-25.2, cdl-1, cdt-1, ceh-20, ceh-27, cfz-2, cpd-2, cst-1, cyd-1, daf-19, dct-1, dhhc-1, dpff-1, dpy-27, dpy-30, elof-1, epc-1,
eya-1, F54E7.9, fox-1, gldi-4, goa-1, his-72, hlh-14, hlh-2, hmg-1.2, hrpa-1, htz-1, inx-2, inx-3, ldb-1, let-19, let-418, let-526, lsy-2, lsy-22, mbk-2, mdt-18, mec-8, mig-10, mig-2, mls-2,
nfyb-1, pak-1, pat-9, pbrm-1, pha-4, pkn-1, rabr-1, rsp-2, rsp-4, rsp-6, sex-1, sms-2, sop-2, swan-1, sys-1, T10B5.4, ubc-3, ztf-11

Gene set: sequence-specific double-stranded DNA binding (GO:1990837)
